EHF (ETS homologous factor)
Homo sapiens, DoRothEA

Confidence scale: A (highest, curated) to E (lowest, predicted from motifs or co-expression)

Confidence C, positive mode of regulation (20):
- USP8 (ubiquitin specific peptidase 8)
- ZFP62 (ZFP62 zinc finger protein)
- FBXO32 (F-box protein 32)
- WWC1 (WW and C2 domain containing 1)
- WIPF2 (WAS/WASL interacting protein family member 2)
- LIMD1 (LIM domain containing 1)
- SPRR1B (small proline rich protein 1B)
- MAP3K13 (mitogen-activated protein kinase kinase kinase 13)
- TMC5 (transmembrane channel like 5)
- TTC14 (tetratricopeptide repeat domain 14)
- SPTBN2 (spectrin beta, non-erythrocytic 2)
- MYH14 (myosin heavy chain 14)
- KRT15 (keratin 15)
- FAM3D (FAM3 metabolism regulating signaling molecule D)
- WDR55 (WD repeat domain 55)
- PMM2 (phosphomannomutase 2)
- GRB7 (growth factor receptor bound protein 7)
- LIPH (lipase H)
- MYO5B (myosin VB)
- KTI12 (KTI12 chromatin associated homolog)
